# synaptic transmission, cholinergic (GO:0007271)

Organism: Caenorhabditis elegans
Source: WormEnrichr library GO Biological Process GeneRIF Predicted zscore
Set type: genes predicted for the term from their co-expression with genes already linked to it

Genes (200):
aat-5, abts-3, acy-2, aex-3, amt-3, apt-9, arcp-1, B0198.3, bug-1, C03H5.6, C26D10.6, C29H12.6, cab-1, cal-4, camt-1, ccb-1, cdka-1, cest-19, cha-1, ckr-2, clh-2, clip-1, cmk-1, cpna-5, daf-37,
daf-5, dgk-1, dgk-3, dgk-5, DH11.5, dmsr-1, dmsr-8, dop-1, dop-2, dop-5, dyn-1, eat-4, egl-10, egl-19, egl-2, egl-21, egl-8, exp-2, F10E7.9, F19C6.3, F20D6.8, F21D12.3, F28E10.1, F32B5.7, F54G2.1,
flp-1, flp-9, fmil-1, frm-3, frm-8, frpr-9, gar-1, gar-2, gbb-1, gbb-2, glb-24, glb-25, glc-3, glr-5, gpa-7, gpcp-1, H01G02.3, H10E21.5, H11E01.3, hif-1, ida-1, ilcr-1, inx-1, jip-1, jnk-1,
jph-1, K02F2.5, K05F1.6, K09E4.4, kcc-2, kcnl-1, kcnl-3, kin-1, kin-2, kin-29, klp-4, kvs-3, lad-2, lec-3, lev-10, lgc-39, lgc-56, lgc-58, lge-1, lim-9, lin-14, lron-5, madd-4, marc-5, mec-1,
mec-18, mfsd-6, mgl-2, mgl-3, mig-39, mpz-1, nca-2, ncx-4, nep-11, nep-21, nep-26, nhr-1, nlp-13, nlp-14, nlp-8, npr-16, npr-18, npr-2, npr-7, nrsn-1, nrx-1, nssp-70, olrn-1, pde-1, pde-3,
pde-4, pdf-1, pdfr-1, pghm-1, pitp-1, plc-1, pll-1, prhg-1, ptl-1, ptp-3, qui-1, rab-3, rbf-1, rgs-6, rhgf-1, rimb-1, rpy-1, sad-1, sbt-1, scd-2, seb-3, shl-1, sipa-1, slo-1, slo-2,
snt-4, sol-1, srsy-2, sul-2, syd-1, T12A7.2, T28D6.4, T28D6.5, tag-180, tax-6, tbc-16, tbc-8, tmc-1, tom-1, tpa-1, trk-1, trp-2, twk-17, twk-2, tyra-3, ubc-17, unc-1, unc-10, unc-103, unc-104,
unc-13, unc-14, unc-16, unc-18, unc-2, unc-25, unc-36, unc-41, unc-43, unc-53, unc-58, unc-64, unc-7, unc-73, unc-77, unc-79, unc-80, unc-9, VM106R.1, W05H12.1, Y54G2A.26, Y73F8A.5, ZC581.9, zfh-2, ZK265.7
